Relations of Homo sapiens ZNF771 in curated interaction databases, through Pathway Commons

ZNF771 interacts with ABT1 (BioGRID) [PMID 33961781]; ADARB1 (BioGRID) [PMID 33961781]; BRPF3 (BioGRID) [PMID 31753913]; CBX6 (BioGRID) [PMID 33961781]; CNBP (IntAct/BioGRID) [PMID 28514442]; CUL3 (BioGRID) [PMID 35563538]; DDX21 (BioGRID) [PMID 33961781]; DGCR8 (IntAct/BioGRID) [PMID 28514442, 33961781]; E4F1 (IntAct/BioGRID) [PMID 28514442, 33961781]; GPATCH4 (IntAct/BioGRID) [PMID 28514442]; H1-1 (IntAct/BioGRID) [PMID 26186194, 28514442, 33961781]; H1-4 (BioGRID) [PMID 33961781]; H1-6 (IntAct/BioGRID) [PMID 28514442, 33961781]; KDF1 (BioGRID) [PMID 32239614]; KLF15 (IntAct/BioGRID) [PMID 35140242]; KLF8 (IntAct/BioGRID) [PMID 35140242]; KRR1 (BioGRID) [PMID 33961781]; MRPS17 (BioGRID) [PMID 33961781]; MYCN (BioGRID) [PMID 35013218]; NEIL1 (BioGRID) [PMID 33961781]; NOTCH2 (BioGRID) [PMID 33961781]; NPM1 (BioGRID) [PMID 33961781]; OASL (BioGRID) [PMID 33961781]; PPAN (IntAct/BioGRID) [PMID 28514442, 33961781]; PRKRA (BioGRID) [PMID 33961781].
ZNF771 interacts with PRR11 (IntAct/BioGRID) [PMID 26186194, 28514442]; PURG (BioGRID) [PMID 33961781]; RARA (BioGRID) [PMID 33961781]; RIGI (BioGRID) [PMID 32513696]; RNF4 (BioGRID) [PMID 29180619]; RPL11 (BioGRID) [PMID 33961781]; RPL13 (BioGRID) [PMID 33961781]; RPL13A (BioGRID) [PMID 33961781]; RPL14 (BioGRID) [PMID 33961781]; RPL17 (BioGRID) [PMID 33961781]; RPL18 (IntAct/BioGRID) [PMID 28514442]; RPL19 (BioGRID) [PMID 33961781]; RPL23A (BioGRID) [PMID 33961781]; RPL28 (BioGRID) [PMID 33961781]; RPL3 (BioGRID) [PMID 33961781]; RPL30 (IntAct/BioGRID) [PMID 28514442, 33961781]; RPL6 (BioGRID) [PMID 33961781]; RPL7 (IntAct/BioGRID) [PMID 28514442, 33961781]; RPL7A (BioGRID) [PMID 33961781]; RPS10 (BioGRID) [PMID 33961781]; RPS2 (BioGRID) [PMID 26186194, 33961781]; RPS6 (BioGRID) [PMID 33961781]; RPS8 (BioGRID) [PMID 33961781]; RSL1D1 (BioGRID) [PMID 33961781]; SRSF3 (BioGRID) [PMID 33961781].
ZNF771 interacts with SRSF4 (BioGRID) [PMID 33961781]; SRSF5 (BioGRID) [PMID 33961781]; STK38L (IntAct) [PMID 30108113]; SURF6 (BioGRID) [PMID 33961781]; ZBTB48 (IntAct/BioGRID) [PMID 28514442, 33961781]; ZNF2 (IntAct/BioGRID) [PMID 28514442, 33961781]; ZNF512 (IntAct/BioGRID) [PMID 28514442]; ZNF574 (BioGRID) [PMID 33961781]; ZRANB1 (BioGRID) [PMID 35944360].